Organism: Xenopus laevis
Source: Xenbase phenotype annotations

Genes whose perturbation gives this phenotype (6):
- gmnc.S (geminin coiled-coil domain containing S homeolog): morpholino injection PMID:26778655
- gmnc.L (geminin coiled-coil domain containing L homeolog): morpholino injection PMID:26778655
- nphp4.2.L (nephronophthisis 4, gene 2 L homeolog): morpholino injection PMID:26644512
- intu.S (inturned planar cell polarity protein S homeolog): morpholino injection PMID:26644512
- daam1.S (dishevelled associated activator of morphogenesis 1 S homeolog): morpholino injection PMID:26644512
- daam1.L (dishevelled associated activator of morphogenesis 1 L homeolog): morpholino injection PMID:26644512

Phenotype: abnormally decreased number of ciliated cell
The presence of a reduced number of ciliated cell.
Identifier: XPO:0131205
Synonyms: Reduced number of ciliated cell
